Gene set: cgb
Species: Homo sapiens
Database: Harmonizome dataset GeneRIF Biological Term Annotations
Description: chorionic gonadotropin, beta polypeptide. This gene is a member of the glycoprotein hormone beta chain family and encodes the beta 3 subunit of chorionic gonadotropin (CG). Glycoprotein hormones are heterodimers consisting of a common alpha subunit and an unique beta subunit which confers biological specificity. CG is produced by the trophoblastic cells of the placenta and stimulates the ovaries to synthesize the steroids that are essential for the maintenance of pregnancy. The beta subunit of CG is encoded by 6 genes which are arranged in tandem and inverted pairs on chromosome 19q13.3 and contiguous with the luteinizing hormone beta subunit gene. [provided by RefSeq, Jul 2008] (NCBI Entrez Gene Database, 1082)
Set type: biological term
Association: gene-biological term associations from literature-supported statements describing functions of genes
Measurement: association by literature curation

Genes (7):
- CHGB (chromogranin B)
- CHGA (chromogranin A)
- SCG2 (secretogranin II)
- SYP (synaptophysin)
- CGB3 (chorionic gonadotropin subunit beta 3)
- SCG3 (secretogranin III)
- GNRH1 (gonadotropin releasing hormone 1)
